# PMC7566571-supp 075176.120 Supplemental Tables.xlsx-Supplemental Table S4-Down With -3P 1 In HAC Vs -3P 2 153

Organism: Homo sapiens
Source: Enrichr library Rummagene signatures
Set type: gene sets mined from supplementary tables of open-access papers
Resource: https://rummagene.com/

Labelled down (154):
ABCA1, ABTB3, ACOT1, ACOT2, ACTA2, ADD3, ADTRP, AIDA, AK3, ANKIB1, AP2S1, ARHGAP12, ARHGEF3, ARID5B, ATP9A, BASP1, BRPF3, BUB3, CADM1, CAP1, CARD10, CBLB, CCT2, CEMIP, CLPTM1L,
CNIH1, CNN2, COL4A1, COL6A3, CPA4, CRBN, CRISPLD2, CRK, CTSB, CYB561D1, DAB2, DDAH1, DDIT4L, DENND5B, DNM1L, DPYSL3, EDEM1, EHD1, EI24, ELAPOR2, ERMP1, ERRFI1, ETV6, FAM174B, FILIP1L,
FOXD1, GDF15, GLB1, GLE1, GLIPR2, GLIS3, GLT8D1, GPD1L, GPR88, GPX7, HDHD5, IAH1, INSIG1, ISCU, JAG1, JAK1, JUNB, KCTD20, KPNA3, LHFPL2, LIPA, LRRC32, MARCKSL1, MATN2, MCOLN2,
MCUR1, MED28, MICU1, MKLN1, MNDA, MRGBP, MRPL14, MRPS7, MT1X, MT2A, MTPN, NCOA4, NIPA2, NPC1, OSR1, PDPN, PEX5, PIP4K2A, PLIN2, PLPP3, PRKCD, PRUNE2, PSAT1, PTGS2, PUM1,
PYHIN1, RAB22A, RAB23, RAI14, RASD1, RCL1, RNASE4, RNF38, RPS6KA2, RTL8A, RTL8B, RTL8C, RUVBL1, SARAF, SEMA3D, SLC2A5, SLC35D2, SLC35F5, SLC7A5, SNX29, SNX29P2, STC1, STC2, STING1, SYTL2,
TAX1BP3, TBL1X, TBL1Y, TFAM, TGFBR3, THAP12, TMED3, TMEM158, TMEM203, TMEM250, TMOD1, TNFRSF1B, TNFSF12, TNFSF12-TNFSF13, TRAFD1, TRIB3, TRMT112, TXNIP, UBA5, UCHL3, UNC45A, UROS, USP4, VBP1, VPS51,
WARS1, XPR1, ZDHHC7, ZFYVE26

Study: PMC7566571
